Organism: Homo sapiens
Source: miEAA, GO Annotations indirect mature

microRNAs (38):
hsa-miR-4713-5p hsa-miR-6793-3p hsa-miR-8081 hsa-miR-7113-5p hsa-miR-6867-3p hsa-miR-6895-5p hsa-miR-4658 hsa-miR-6790-5p hsa-miR-580-3p hsa-miR-19b-3p hsa-miR-375-3p hsa-miR-19a-3p hsa-miR-766-3p hsa-miR-1-3p hsa-miR-21-5p hsa-miR-449b-3p hsa-miR-6844 hsa-miR-454-3p hsa-miR-527 hsa-miR-6814-5p hsa-miR-518a-5p hsa-miR-18a-3p hsa-miR-1909-5p hsa-miR-629-3p hsa-miR-301a-3p
hsa-miR-130a-3p hsa-miR-561-3p hsa-miR-1238-5p hsa-miR-4295 hsa-miR-130b-3p hsa-miR-3666 hsa-miR-26b-5p hsa-miR-3682-5p hsa-miR-301b-3p hsa-miR-346 hsa-miR-138-1-3p hsa-miR-4511 hsa-miR-4758-5p

microRNA set: heme metabolic process (GO:0042168)
